MHC class I protein complex assembly (GO:0002397)
Homo sapiens, miEAA, GO Annotations indirect mature

microRNAs (41):
- hsa-miR-100-5p
- hsa-miR-1246
- hsa-miR-1248
- hsa-miR-129-5p
- hsa-miR-1290
- hsa-miR-1291
- hsa-miR-1292-3p
- hsa-miR-1298-5p
- hsa-miR-18a-3p
- hsa-miR-30a-5p
- hsa-miR-31-5p
- hsa-miR-3152-5p
- hsa-miR-3167
- hsa-miR-324-3p
- hsa-miR-328-3p
- hsa-miR-338-3p
- hsa-miR-4297
- hsa-miR-4327
- hsa-miR-4530
- hsa-miR-4537
- hsa-miR-4668-5p
- hsa-miR-4685-5p
- hsa-miR-4740-3p
- hsa-miR-4774-3p
- hsa-miR-4778-3p
- hsa-miR-515-5p
- hsa-miR-519d-5p
- hsa-miR-519e-5p
- hsa-miR-5581-5p
- hsa-miR-5586-5p
- hsa-miR-561-3p
- hsa-miR-5690
- hsa-miR-597-3p
- hsa-miR-646
- hsa-miR-6499-3p
- hsa-miR-6775-3p
- hsa-miR-6837-5p
- hsa-miR-6851-3p
- hsa-miR-7-5p
- hsa-miR-744-5p
- hsa-miR-876-5p
